Compound: BRINZOLAMIDE
Species: Homo sapiens
Database: DGIdb

Targets (4):
- CA1 (carbonic anhydrase 1): inhibitor; GuideToPharmacology
- CA2 (carbonic anhydrase 2): inhibitor; ChEMBL, TEND, TdgClinicalTrial
- CA14 (carbonic anhydrase 14): inhibitor; GuideToPharmacology
- CA7 (carbonic anhydrase 7): inhibitor; GuideToPharmacology
